Organism: Candida tropicalis MYA-3404
Source: Gene Ontology annotations
Aspect: cellular component
Evidence codes: IEA electronic annotation

Genes annotated directly (1):
- HIR1 (Hir1p): part of, IEA

GO term: HIR complex
A protein complex proposed to be involved in replication-independent nucleosome assembly, by promoting histone deposition onto DNA. For example, in Saccharomyces, the complex contains Hir1p, Hir2p, Hir3p, and Hpc2p.
Identifier: GO:0000417
Synonyms: HIRA complex
Parent terms: is a protein-containing complex
